Williams syndrome
Homo sapiens, Enrichr library Rare Diseases GeneRIF ARCHS4 Predictions

Set type: genes associated with a disease
Resource: https://www.ncbi.nlm.nih.gov/gene/about-generif

Genes (200):
CENPB, AP3D1, ZMIZ2, LRP10, DLST, SREBF2, DNM2, PRRC2B, NUMA1, MTCL2, GANAB, MED25, NACC1, NPLOC4, MAPKAPK2, TRIM25, SLC12A4, HNRNPUL1, PPP1R9B, SH3BP5L, EPN1, SLC4A2, RXRA, MLLT1, ATXN7L3,
SRRM2, ABL1, SIN3B, PLEKHM2, ANKRD52, TMEM127, UBR4, ZC3H7B, CAPNS1, BCL3, CLCN7, KMT2B, PRR12, UPF1, ZNF865, ARL8A, FURIN, CNOT3, ERGIC1, PIP5K1C, TRIP12, PHRF1, ZNF592, CARM1, TRIO,
ACIN1, MOGS, AGPAT3, PTPN23, GRINA, CHD3, TRRAP, NACC2, PBX2, GPR107, ACAP3, CLPTM1, RALGDS, CNOT12, DDX17, CDC42BPB, PPARD, SPTAN1, PKD1P1, CHPF2, TBC1D2B, ARHGAP35, TBC1D9B, SDF4, WDR81,
TAOK2, HUWE1, ATN1, RAPGEF1, PLXNB2, APH1A, NOP9, DOT1L, BCAR1, PACS1, ABCC1, PIEZO1, FBXL19, FBRS, POLR2A, NEURL4, RAB35, SRCAP, RP11-958N24.1, CHMP4B, GAK, PNPLA6, DYNC1H1, TLN1, SEC16A,
CAMTA2, INTS1, MGAT1, CMTR1, MGAT4B, ARHGEF11, ABR, RAI1, FLNA, GNB1, BAG6, MEGF8, SBNO2, CSNK1G2, LAMP1, TNIP1, CEP170B, BLTP2, SEPTIN9, MINK1, SCRIB, PHF2, CABIN1, TRAPPC10, WDTC1,
STRN4, MYH9, SYMPK, INF2, HELZ2, OGFR, RPTOR, ZNF316, IGF2R, TMEM259, U2AF2, ATXN2L, AKT1, PCNX3, GAA, LRP1, SMG5, SIRPA, ISY1-RAB43, SUPT6H, TFE3, ZDHHC5, HDLBP, MPRIP, TPCN1,
PRKACA, BCL9L, DCAF15, DNAJC5, USF2, HIRA, ERF, DVL3, MARK2, MYO9B, INPPL1, BTBD2, KDM2A, GBF1, PRRC2A, ZSWIM8, SKI, HTT, USP19, MCM3AP, TMEM63B, PACSIN2, SCAF1, GNAI2, GNB2,
ZNF710, CIC, TNRC18, LENG8, ANAPC2, KDM5C, REXO1, ABCD1, NUCB1, TCF20, SGSM2, EIF4G1, SBF1, NCOR2, MGRN1, ARHGEF2, NFE2L1, PPP1R12C, LASP1, FAM168B, ADD1, NDST1, PPP6R1, ACTN4, SLC38A10
